microRNA set: protein nitrosylation (GO:0017014)
Species: Mus musculus
Database: miEAA, GO Annotations indirect mature

microRNAs (3):
- mmu-miR-758-3p
- mmu-miR-190a-5p
- mmu-miR-7b-5p
